Organism: Drosophila melanogaster
Source: Alliance of Genome Resources curated wild-type expression

Genes expressed here (6):
- Csp (Cysteine string protein): (adult stage, immunohistochemistry) PMID:14689489
- Pak (p21-activated kinase): (adult stage, immunohistochemistry) PMID:14689489
- GluRIIA (Glutamate receptor IIA): (adult stage, in situ reporter) PMID:14689489
- dlg1 (discs large 1): (adult stage, immunohistochemistry) PMID:14689489
- Sh (Shaker): (adult stage, in situ reporter) PMID:14689489
- Syt1 (Synaptotagmin 1): (adult stage, immunohistochemistry) PMID:14689489

Structure: muscle cell of prothoracic sternal adductor muscle 33
Any muscle cell (FBbt:00005074) that is part of some prothoracic sternal adductor muscle 33 (FBbt:00058864).
Identifier: FBbt:00003342
Parent terms: is a muscle cell of adductor muscle; is a prothoracic sternal muscle cell; is a muscle cell of adult prothoracic leg muscle; is a muscle cell of leg muscle of body wall; part of prothoracic sternal adductor muscle 33
